10-days post-L4 adult hermaphrodite Ce
Caenorhabditis elegans, WormBase development annotations

At 20 Centigrade: 10-11 days after L4-adult molt. 13-14 days after first cleavage.

Identifier: WBls:0000674
Parent terms: is a occurrent; is a C. elegans life stage occurring during adulthood; part of adult hermaphrodite Ce

Genes expressed at this stage (1):
- ulp-4 (Ubiquitin-like protease 4): WBPaper00045692
